Organism: Drosophila melanogaster
Source: Alliance of Genome Resources disease annotations
Evidence codes: IEA electronic annotation

Associated genes (1):
- alpha-Spec (alpha Spectrin): implicated via orthology, IEA based on SPTA1 (Hsa), Spta1 (Mmu)

Disease: hereditary spherocytosis type 3
A hereditary spherocytosis that has material basis in an autosomal dominant mutation of the SPTA1 gene on chromosome 1q23.1.
Identifier: DOID:0110918
Synonyms: hereditary spherocytosis 3; HS3; SPH3; spherocytosis type 3; spherocytosis type 3, autosomal recessive
Parent terms: is a autosomal recessive disease; is a hereditary spherocytosis
